GO term: neuronal action potential
Species: Danio rerio
Database: Gene Ontology annotations
Description: An action potential that occurs in a neuron.
Identifier: GO:0019228
Parent terms: is a action potential; part of transmission of nerve impulse
Aspect: biological process
Evidence codes: IBA biological aspect of ancestor; IMP mutant phenotype

Genes annotated directly (3):
- kcnmb3 (potassium calcium-activated channel subfamily M regulatory beta subunit 3): involved in, IBA
- s100p (S100 calcium binding protein P): involved in, IBA
- scn1lab (sodium channel, voltage-gated, type I like, alpha b): acts upstream of or within, IMP PMID:24002024
